Organism: Rattus norvegicus
Source: Rat Genome Database disease ontology annotations
Evidence codes: ISO sequence orthology

Genes annotated directly (1):
- Mettl5 (methyltransferase 5, N6-adenosine): ISO from OMIM; ISO from ClinVar PMID:25741868

Disease: autosomal recessive intellectual developmental disorder 72
An autosomal recessive intellectual developmental disorder that has material basis in homozygous mutation in the METTL5 gene on chromosome 2q31.
Identifier: DOID:0080765
Synonyms: autosomal recessive mental retardation 72; MRT72
Parent terms: is a autosomal recessive intellectual developmental disorder
